Organism: Homo sapiens
Source: Harmonizome dataset GAD Gene-Disease Associations
Set type: disease
Association: gene-disease associations curated from genetic association studies
Measurement: genetic association by data aggregation from genome-wide association and other genetic association studies

Genes (17):
- CCL2 (C-C motif chemokine ligand 2)
- FCAR (Fc alpha receptor)
- FCGR2A (Fc gamma receptor IIa)
- FCGR3A (Fc gamma receptor IIIa)
- IL1B (interleukin 1 beta)
- IL1R1 (interleukin 1 receptor type 1)
- IL6 (interleukin 6)
- LTF (lactotransferrin)
- MBP (myelin basic protein)
- MUC20 (mucin 20, cell surface associated)
- PIGR (polymeric immunoglobulin receptor)
- SCGB1A1 (secretoglobin family 1A member 1)
- SELE (selectin E)
- SELL (selectin L)
- TNF (tumor necrosis factor)
- TNFAIP1 (TNF alpha induced protein 1)
- VEGFA (vascular endothelial growth factor A)

Gene list: nephropathy, iga
disease cluster belonging to disease group renal (Genetic Association Database)
